BIOCARTA_TCR_PATHWAY
Homo sapiens, MSigDB 2026.2.Hs, BioCarta pathways

T Cell Receptor Signaling Pathway. The T Cell Receptor plays a key role in the immune system. The specificity of the receptor is governed by the binding site formed from the mature alpha and beta chains (shown here) or gamma and delta chains in gamma/delta T Cells. It is the ability of this receptor to bind a complex of foreign peptide in the groove of an MHC molecule that leads to T cell activation. Upon activation the T cell can assist in activating other cells or carry out cytolytic attacks depending on the particular T cell type. The CD3 complex and CD4 (Th cells) or CD8 (Tc cells) work to transmit the activation signal to the T cell's transcriptional machinary upon engagement of the receptor.

Members (44):
- LCK (LCK proto-oncogene, Src family tyrosine kinase)
- PIK3CG (phosphatidylinositol-4,5-bisphosphate 3-kinase catalytic subunit gamma)
- ZAP70 (zeta chain of T cell receptor associated protein kinase 70)
- RAC1 (Rac family small GTPase 1)
- RASA1 (RAS p21 protein activator 1)
- NFATC4 (nuclear factor of activated T cells 4)
- NFKBIA (NFKB inhibitor alpha)
- RAF1 (Raf-1 proto-oncogene, serine/threonine kinase)
- LAT (linker for activation of T cells)
- RELA (RELA proto-oncogene, NF-kB subunit)
- NFATC3 (nuclear factor of activated T cells 3)
- PPP3CC (protein phosphatase 3 catalytic subunit gamma)
- GRB2 (growth factor receptor bound protein 2)
- CALM1 (calmodulin 1)
- PRKCA (protein kinase C alpha)
- PRKCB (protein kinase C beta)
- CD3G (CD3 gamma subunit of T-cell receptor complex)
- MAP3K1 (mitogen-activated protein kinase kinase kinase 1)
- CD3E (CD3 epsilon subunit of T-cell receptor complex)
- SHC1 (SHC adaptor protein 1)
- MAP2K4 (mitogen-activated protein kinase kinase 4)
- NFATC1 (nuclear factor of activated T cells 1)
- VAV1 (vav guanine nucleotide exchange factor 1)
- HRAS (HRas proto-oncogene, GTPase)
- PIK3R1 (phosphoinositide-3-kinase regulatory subunit 1)
- NFKB1 (nuclear factor kappa B subunit 1)
- CALM3 (calmodulin 3)
- PTPN7 (protein tyrosine phosphatase non-receptor type 7)
- CALM2 (calmodulin 2)
- CD247 (CD247 molecule)
- ELK1 (ETS transcription factor ELK1)
- SOS1 (SOS Ras/Rac guanine nucleotide exchange factor 1)
- MAP2K1 (mitogen-activated protein kinase kinase 1)
- MAPK8 (mitogen-activated protein kinase 8)
- JUN (Jun proto-oncogene, AP-1 transcription factor subunit)
- MAPK3 (mitogen-activated protein kinase 3)
- PLCG1 (phospholipase C gamma 1)
- CD3D (CD3 delta subunit of T-cell receptor complex)
- PPP3CB (protein phosphatase 3 catalytic subunit beta)
- PIK3CA (phosphatidylinositol-4,5-bisphosphate 3-kinase catalytic subunit alpha)
- FOS (Fos proto-oncogene, AP-1 transcription factor subunit)
- PPP3CA (protein phosphatase 3 catalytic subunit alpha)
- FYN (FYN proto-oncogene, Src family tyrosine kinase)
- NFATC2 (nuclear factor of activated T cells 2)
